Organism: Homo sapiens
Source: DGIdb

Targets (7):
- DUSP3 (dual specificity phosphatase 3): DTC
- G6PD (glucose-6-phosphate dehydrogenase): FDA, PharmGKB
- KDM4A (lysine demethylase 4A): DTC
- PLK1 (polo like kinase 1): DTC
- PTPN11 (protein tyrosine phosphatase non-receptor type 11): DTC
- PTPN22 (protein tyrosine phosphatase non-receptor type 22): DTC
- PTPN5 (protein tyrosine phosphatase non-receptor type 5): DTC

Compound: SUCCIMER
